Gene list: Spinal cord neoplasm
Species: Homo sapiens
Database: Enrichr library Rare Diseases GeneRIF Gene Lists
Set type: genes associated with a disease
Resource: https://www.ncbi.nlm.nih.gov/gene/about-generif

Genes (114):
ABCB1, ABCG2, AIMP1, ALK, AMPH, AQP4, AR, ATOH1, BRAF, BRCA2, BTG1, BTG3, CAPN5, CCM2, CCN3, CCND1, CDC73, CDH1, CDH2, CDK20, CDKN2A, COA1, CP, CRABP1, CTNNAL1,
CTNNB1, CXCL12, CXCL16, CXCR4, CXCR6, DCC, DEPDC1, DPYSL3, DPYSL5, EGFR, EMP1, EPB41, EPB41L3, ERAS, EWSR1, FERMT2, FGFR1, FLI1, GFAP, GFRA1, GLE1, GLI1, GLI2, GNAQ, GRP,
GUK1, H3-3A, H3C1, HDGF, HGS, HOXA6, HOXA9, HRH1, HSPB2, IDH1, IGF1R, ING2, ING5, KCNK18, KIAA1549, KMT2C, KRIT1, LAMA2, LHX1, MAP2, MEN1, MET, MIR127, MIR148A, MIR194-1,
MIR194-2, MIR195, MIR22, MTSS1, NF1, NF2, NFKBIA, NR3C1, NRG1, P2RX7, PDCD10, PDIA6, PROM1, PRUNE2, PSEN1, PTGER1, PTGS2, PTK7, RASA1, RELA, RERG, RTKN, SCN2B, SF3B1, SHH,
SMARCA5, SMARCB1, SOCS1, SOD1, SPP1, TCF7L2, TIMP2, TLR9, TNC, TP53, USP3, USP7, VHL, ZFTA
